Organism: Mus musculus
Source: Mouse Genome Informatics, Mammalian Phenotype annotations of single-gene genotypes

Genes whose perturbation gives this phenotype (1):
- Lhcgr (luteinizing hormone/choriogonadotropin receptor): Lhcgr<tm1Zmlei>/Lhcgr<tm1Zmlei> PMID:11145749

Phenotype: ambiguous external female genitalia
ambiguous external genitalia in an organism with XX genetic sex
Identifier: MP:0031379
Synonyms: ambiguous external genitalia in females
Parent terms: is a abnormal external female genitalia morphology; is a ambiguous external genitalia
